# Plasmablastic Lymphoma

Organism: Homo sapiens
Source: Harmonizome dataset DisGeNET Gene-Disease Associations
Set type: disease
Association: gene-disease associations curated from genetic association studies
Measurement: genetic association by data aggregation from genome-wide association and other genetic association studies

Genes (45):
ABCB1, ALK, ASS1, BCL2, BCL6, CD274, CD320, CD38, CDKN2A, CTNNB1, EBF3, FOXP3, HSPB1, HSPB2, HSPB3, IGH, IL10, IL13, IL17C, IL2, IL4, IL6, IRF4, KIT, KRT20,
MME, MS4A1, MTOR, MUM1, MYC, NCAM1, NOTCH1, PAX5, PRDM1, PRDX1, PTPRC, RAG2, RTEL1, SDC1, SMAD3, SMUG1, TBC1D9, TNFRSF8, VDR, ZC3H12D

Link: https://www.disgenet.org/browser/0/1/0/C3472614
